Set: vestibulocochlear nerve
Species: Homo sapiens
Database: Harmonizome dataset TISSUES Text-mining Tissue Protein Expression Evidence Scores
Description: The vestibulocochlear nerve is responsible for the sense of hearing and balance (body position sense). Lesions of the eighth nerve can result in deafness, tinnitus, dizziness, vertigo and vomiting. (BRENDA Tissue and Enzyme Source Ontology, BTO_0003490)
Set type: tissue
Association: protein-tissue associations from automated text-mining of biomedical literature
Measurement: association by text-mining

Genes (41):
CRLF1 NF2 DCANP1 FRMD7 PCDH9 CHD7 LTA4H HYLS1 PCDH11Y PCDH11X BMP3 GRIK4 IFITM2 TNR GRIN2D GRIN2C NEUROG1 P2RX4 ATXN3 PTPRZ1 MPZ P2RX1 FKBP4 P2RX2 P2RX3
GRIK1 GLA CANX THRA GRIA4 APOLD1 GRIN2A PRKN BMP7 PROS1 GRIA1 GRIN2B ZHX2 THBD TNC TRPV1
